Organism: Homo sapiens
Source: GeneSigDB
Tissue: Lymphoma
Study organism: Human
Platform: affy_U133A
Source paper: PMID 15876249, Appendix11

Genes (48):
- ABCE1 (ATP binding cassette subfamily E member 1)
- ADNP2 (ADNP homeobox 2)
- ATP1B3 (ATPase Na+/K+ transporting subunit beta 3)
- AVEN (apoptosis and caspase activation inhibitor)
- B4GALT2 (beta-1,4-galactosyltransferase 2)
- BATF (basic leucine zipper ATF-like transcription factor)
- BID (BH3 interacting domain death agonist)
- CCNG2 (cyclin G2)
- CFLAR (CASP8 and FADD like apoptosis regulator)
- CNP (2',3'-cyclic nucleotide 3' phosphodiesterase)
- CREB3L2 (cAMP responsive element binding protein 3 like 2)
- ENTPD1 (ectonucleoside triphosphate diphosphohydrolase 1)
- FUT8 (fucosyltransferase 8)
- GTF3A (general transcription factor IIIA)
- HCK (HCK proto-oncogene, Src family tyrosine kinase)
- HSP90B1 (heat shock protein 90 beta family member 1)
- IGHM (immunoglobulin heavy constant mu)
- IL10RA (interleukin 10 receptor subunit alpha)
- IRF4 (interferon regulatory factor 4)
- KIF13B (kinesin family member 13B)
- MAP3K7 (mitogen-activated protein kinase kinase kinase 7)
- MARCHF3 (membrane associated ring-CH-type finger 3)
- MC3R (melanocortin 3 receptor)
- NFATC2IP (nuclear factor of activated T cells 2 interacting protein)
- NOC2L (NOC2 like nucleolar associated transcriptional repressor)
- NT5DC2 (5'-nucleotidase domain containing 2)
- PBX2 (PBX homeobox 2)
- PDCD11 (programmed cell death 11)
- PEX26 (peroxisomal biogenesis factor 26)
- PIM2 (Pim-2 proto-oncogene, serine/threonine kinase)
- PLK3 (polo like kinase 3)
- PMM2 (phosphomannomutase 2)
- PNP (purine nucleoside phosphorylase)
- PTPN1 (protein tyrosine phosphatase non-receptor type 1)
- RNF138 (ring finger protein 138)
- RUBCNL (rubicon like autophagy enhancer)
- SH3BP5 (SH3 domain binding protein 5)
- SLA (Src like adaptor)
- SLC19A2 (solute carrier family 19 member 2)
- SNX11 (sorting nexin 11)
- ST6GALNAC4 (ST6 N-acetylgalactosaminide alpha-2,6-sialyltransferase 4)
- TCF4 (transcription factor 4)
- TGIF1 (TGFB induced factor homeobox 1)
- TNFRSF13B (TNF receptor superfamily member 13B)
- U2SURP (U2 snRNP associated SURP domain containing)
- UCK2 (uridine-cytidine kinase 2)
- USP13 (ubiquitin specific peptidase 13)
- WDR12 (WD repeat domain 12)

Signature: Lymphoma_Poulson05_48genes
Appendix 1 Gene list generated by MaxT testing.
